microRNA set: negative regulation of extrinsic apoptotic signaling pathway via death domain receptors (GO:1902042)
Species: Rattus norvegicus
Database: miEAA, GO Annotations indirect mature

microRNAs (9):
rno-let-7a-5p, rno-let-7d-5p, rno-let-7e-5p, rno-miR-181a-5p, rno-miR-221-5p, rno-miR-29b-1-5p, rno-miR-30a-5p, rno-miR-494-3p, rno-miR-98-5p
